Curated Gene Ontology annotations of one organism
Evidence codes: EXP inferred from experiment; IDA direct assay; ISS sequence or structural similarity; NAS non-traceable author statement; TAS traceable author statement

(-)-E-beta-caryophyllene synthase activity (molecular function, GO:0080016)
- TPS9FN (Beta-caryophyllene synthase TPS9FN): enables, EXP PMID:28355238

(2E,6E)-farnesyl diphosphate synthase activity (molecular function, GO:0004337)
- FPPS2 (Farnesyl pyrophosphate synthase 2): enables, ISS
- FPPS1 (Farnesyl pyrophosphate synthase 1): enables, ISS

(4S)-limonene synthase activity (molecular function, GO:0050552)
- TPS1FN ((-)-limonene synthase TPS1FN, chloroplastic): enables, EXP PMID:28355238
- TPS5FN (Myrcene synthase TPS5FN): enables, EXP PMID:28355238
- TPS8FN (Valencene synthase TPS8FN): enables, EXP PMID:28355238
- TPS1 ((-)-limonene synthase TPS1, chloroplastic): enables, EXP PMID:31138625
- TPS2FN ((+)-alpha-pinene synthase TPS2FN): enables, EXP PMID:28355238
- TPS7FN (Delta-selinene synthase TPS7FN): enables, EXP PMID:28355238

(E)-beta-ocimene synthase activity (molecular function, GO:0034768)
- TPS6FN ((E)-beta-ocimene synthase TPS6FN): enables, EXP PMID:28355238

(R)-limonene synthase activity (molecular function, GO:0034002)
- TPS1: enables, EXP PMID:31138625

1-deoxy-D-xylulose-5-phosphate reductoisomerase activity (molecular function, GO:0030604)
- DXR (1-deoxy-D-xylulose-5-phosphate reductoisomerase, chloroplastic): enables, ISS

1-deoxy-D-xylulose-5-phosphate synthase activity (molecular function, GO:0008661)
- DXS1 (1-deoxy-D-xylulose-5-phosphate synthase 1, chloroplastic): enables, ISS
- DXS2 (1-deoxy-D-xylulose-5-phosphate synthase 2, chloroplastic): enables, ISS

4-hydroxy-3-methylbut-2-enyl diphosphate reductase activity (molecular function, GO:0051745)
- HDR (4-hydroxy-3-methylbut-2-enyl diphosphate reductase, chloroplastic): enables, ISS

CoA-ligase activity (molecular function, GO:0016405)
- AAE1 (Hexanoyl-CoA synthase): enables, IDA PMID:22353623

R-linalool synthase activity (molecular function, GO:0034008)
- TPS19BL ((E)-nerolidol synthase TPS18VF): enables, EXP PMID:31138625

S-linalool synthase activity (molecular function, GO:0034007)
- TPS18VF ((E)-nerolidol synthase TPS18VF): enables, EXP PMID:31138625
- TPS19BL: enables, EXP PMID:31138625

alpha-humulene synthase activity (molecular function, GO:0080017)
- TPS4FN (Allo-aromadendrene synthase TPS4FN): enables, EXP PMID:28355238
- TPS9FN: enables, EXP PMID:28355238

cannabidiolate synthase activity (molecular function, GO:0102779)
- CBDAS (Cannabidiolic acid synthase): enables, EXP PMID:17544411; enables, EXP PMID:8663284

cyclase activity (molecular function, GO:0009975)
- OAC (Olivetolic acid cyclase): enables, IDA PMID:22802619

delta9-tetrahydrocannabinolate synthase activity (molecular function, GO:0102778)
- THCAS (Tetrahydrocannabinolic acid synthase): enables, EXP PMID:15190053; enables, EXP PMID:17669365

dimethylallyltranstransferase activity (molecular function, GO:0004161)
- FPPS2: enables, ISS
- FPPS1: enables, ISS

gamma-terpinene synthase activity (molecular function, GO:0102903)
- TPS33PK (Alpha-terpinene synthase TPS33PK, chloroplastic): enables, EXP PMID:28355238

isopentenyl-diphosphate delta-isomerase activity (molecular function, GO:0004452)
- IDI (Isopentenyl-diphosphate Delta-isomerase 1, chloroplastic): enables, ISS

myrcene synthase activity (molecular function, GO:0050551)
- TPS4FN: enables, EXP PMID:28355238
- TPS3FN (Myrcene synthase TPS3FN, chloroplastic): enables, EXP PMID:28355238
- TPS5FN: enables, EXP PMID:28355238
- TPS15CT (Beta-myrcene synthase TPS15CT): enables, EXP PMID:31138625
- TPS8FN: enables, EXP PMID:28355238
- TPS1: enables, EXP PMID:31138625
- TPS7FN: enables, EXP PMID:28355238

naringenin-chalcone synthase activity (molecular function, GO:0016210)
- CHS (Naringenin-chalcone synthase): enables, IDA PMID:15120113

pinene synthase activity (molecular function, GO:0050550)
- TPS1FN: enables, EXP PMID:28355238
- TPS5FN: enables, EXP PMID:28355238
- TPS1: enables, EXP PMID:31138625
- TPS2FN: enables, EXP PMID:28355238

sabinene synthase activity (molecular function, GO:0080015)
- TPS1FN: enables, EXP PMID:28355238
- TPS5FN: enables, EXP PMID:28355238
- TPS2FN: enables, EXP PMID:28355238

valencene synthase activity (molecular function, GO:0102905)
- TPS4FN: enables, EXP PMID:28355238
- TPS8FN: enables, EXP PMID:28355238

cannabinoid biosynthetic process (biological process, GO:1901696)
- OAC: involved in, IDA PMID:22802619; involved in, TAS PMID:30468448
- CHS: involved in, NAS PMID:15120113
- AAE1: involved in, IDA PMID:22353623; involved in, TAS PMID:30468448
- OLS (3,5,7-trioxododecanoyl-CoA synthase): involved in, TAS PMID:30468448
- CBDAS: involved in, TAS PMID:30468448
- THCAS: involved in, TAS PMID:30468448
- GOT (Geranylpyrophosphate:olivetolate geranyltransferase, chloroplastic): involved in, TAS PMID:30468448
- CBCAS (Cannabichromenic acid synthase): involved in, TAS PMID:30468448

chalcone biosynthetic process (biological process, GO:0009715)
- CHS: involved in, IDA PMID:15120113

fatty-acyl-CoA biosynthetic process (biological process, GO:0046949)
- AAE1: involved in, IDA PMID:22353623

olivetolic acid biosynthetic process (biological process, GO:1901697)
- OAC: involved in, IDA PMID:22802619

cytoplasm (cellular component, GO:0005737)
- OAC: located in, EXP PMID:22802619
- FPPS2: located in, ISS
- FPPS1: located in, ISS

cytosol (cellular component, GO:0005829)
- AAE1: located in, IDA PMID:22353623

endoplasmic reticulum membrane (cellular component, GO:0005789)
- HMGR1 (3-hydroxy-3-methylglutaryl coenzyme A reductase 1): located in, ISS
- HMGR2 (3-hydroxy-3-methylglutaryl coenzyme A reductase): located in, ISS

extracellular region (cellular component, GO:0005576)
- CBDAS: located in, EXP PMID:8663284
- THCAS: located in, EXP PMID:16024552

nucleus (cellular component, GO:0005634)
- FPPS2: located in, ISS
- FPPS1: located in, ISS

peroxisomal membrane (cellular component, GO:0005778)
- HMGR1: located in, ISS
- HMGR2: located in, ISS

polyketide synthase complex (cellular component, GO:0034081)
- CHS: part of, IDA PMID:15120113

Organism: Cannabis sativa
